Organism: Schizosaccharomyces pombe
Source: Gene Ontology annotations
Aspect: biological process
Evidence codes: IMP mutant phenotype

Genes annotated directly (2):
- prp4 (serine/threonine protein kinase Prp4): involved in, IMP PMID:26730850
- saf5 (protein saf5): involved in, IMP PMID:38833506

GO term: positive regulation of mRNA cis splicing, via spliceosome
Any process that activates or increases the frequency, rate or extent of mRNA cis splicing, via spliceosome.
Identifier: GO:1905746
Parent terms: is a positive regulation of mRNA splicing, via spliceosome; is a regulation of mRNA cis splicing, via spliceosome
Regulates: positively regulates mRNA cis splicing, via spliceosome
